Organism: Homo sapiens
Source: Harmonizome dataset Pathway Commons Protein-Protein Interactions
Set type: interacting protein
Association: protein-protein associations from low-throughput or high-throughput protein-protein interaction data
Measurement: association by data aggregation

Genes (2):
NPBWR2 NPBWR1

Gene list: NPW
neuropeptide W. The product of this gene is processed into 23- and 30-amino acid neuropeptides that bind and activate two G-protein coupled receptors in the central nervous system. The neuropeptides have been shown to enhance cortisol secretion from adrenal cells through the adenylate cyclase/protein kinase A signaling cascade. The preproprotein is translated using a non-AUG initiation codon that is inferred from analyses of the mouse ortholog. [provided by RefSeq, Jul 2008] (NCBI Entrez Gene Database, 283869)
Link: http://www.ncbi.nlm.nih.gov/gene/283869
